Organism: Homo sapiens
Source: DisGeNET, all sources
Class: Disease or Syndrome

Score 0.3 or more (75):
- ACE (angiotensin I converting enzyme)
- TNF (tumor necrosis factor)
- ITGB3 (integrin subunit beta 3)
- ICAM1 (intercellular adhesion molecule 1)
- ITGA2B (integrin subunit alpha 2b)
- NOS2 (nitric oxide synthase 2)
- EDNRA (endothelin receptor type A)
- COL4A1 (collagen type IV alpha 1 chain)
- CST3 (cystatin C)
- F2 (coagulation factor II, thrombin)
- F5 (coagulation factor V)
- LPA (lipoprotein(a))
- MTHFR (methylenetetrahydrofolate reductase)
- NOTCH3 (notch receptor 3)
- HDAC9 (histone deacetylase 9)
- APP (amyloid beta precursor protein)
- ZFHX3 (zinc finger homeobox 3)
- CASZ1 (castor zinc finger 1)
- ABO (ABO, alpha 1-3-N-acetylgalactosaminyltransferase and alpha 1-3-galactosyltransferase)
- SH2B3 (SH2B adaptor protein 3)
- ALB (albumin)
- ALOX5AP (arachidonate 5-lipoxygenase activating protein)
- CDK6 (cyclin dependent kinase 6)
- EDN1 (endothelin 1)
- GLA (galactosidase alpha)
- IL1B (interleukin 1 beta)
- IL1RN (interleukin 1 receptor antagonist)
- IL6 (interleukin 6)
- KCNK3 (potassium two pore domain channel subfamily K member 3)
- NOS3 (nitric oxide synthase 3)
- PDE3A (phosphodiesterase 3A)
- PLAT (plasminogen activator, tissue type)
- PTGS2 (prostaglandin-endoperoxide synthase 2)
- WNT2B (Wnt family member 2B)
- PLA2G7 (phospholipase A2 group VII)
- LRCH1 (leucine rich repeats and calponin homology domain containing 1)
- APOA1 (apolipoprotein A1)
- PITX2 (paired like homeodomain 2)
- UCP2 (uncoupling protein 2)
- VKORC1 (vitamin K epoxide reductase complex subunit 1)
- JAK2 (Janus kinase 2)
- SOD1 (superoxide dismutase 1)
- TGFB1 (transforming growth factor beta 1)
- MMP12 (matrix metallopeptidase 12)
- FGA (fibrinogen alpha chain)
- COL3A1 (collagen type III alpha 1 chain)
- NKX2-5 (NK2 homeobox 5)
- FOXF2 (forkhead box F2)
- FOXC1 (forkhead box C1)
- CXCR3 (C-X-C motif chemokine receptor 3)
- NR3C1 (nuclear receptor subfamily 3 group C member 1)
- PLAU (plasminogen activator, urokinase)
- RGS7 (regulator of G protein signaling 7)
- TSPAN2 (tetraspanin 2)
- AGER (advanced glycosylation end-product specific receptor)
- ANK2 (ankyrin 2)
- CASP3 (caspase 3)
- HTR4 (5-hydroxytryptamine receptor 4)
- IGF1 (insulin like growth factor 1)
- IL10 (interleukin 10)
- IRF1 (interferon regulatory factor 1)
- ITGAV (integrin subunit alpha V)
- MMP3 (matrix metallopeptidase 3)
- MMP9 (matrix metallopeptidase 9)
- PDE4D (phosphodiesterase 4D)
- PRKAA2 (protein kinase AMP-activated catalytic subunit alpha 2)
- CCL2 (C-C motif chemokine ligand 2)
- TBX3 (T-box transcription factor 3)
- VEGFA (vascular endothelial growth factor A)
- ITM2B (integral membrane protein 2B)
- SH3PXD2A (SH3 and PX domains 2A)
- PRPF8 (pre-mRNA processing factor 8)
- ZCCHC14 (zinc finger CCHC-type containing 14)
- SMOX (spermine oxidase)
- PAOX (polyamine oxidase)

Score 0.1 to 0.3 (224):
ANGPT1, MMP2, NGF, S100B, ADM, KDR, AGTR2, ANGPT2, HDAC2, LIF, MIF, NOS1, PDE5A, ESR2, HGF, IL18, APOD, ASCL1, EPHX2, TIMP1, CASP2, GFRA1, HDAC1, CFH, NDUFC2,
PDGFRA, MAPK8, TGFA, HDAC4, NEDD4L, ACAN, BMP4, CAST, CD44, CSPG4, ERBB4, CXCL1, HMGCR, NPPA, NPY1R, PRKCD, SRC, PPP1R15A, NDFIP1, NOSTRIN, CBS, PRKCH, ALDH2, LDLR, CDKN2B-AS1,
PIK3CA, ADA2, ABCC6, ENG, TCF7L2, PROCR, TREX1, HBB, KCNQ1, ELN, FLNA, GTF2I, GUCY1A1, LIPC, MPL, HTRA1, SMARCA4, TNXB, PARK7, PRKAG2, FTO, NAA25, PHACTR1, JAG1, AGT,
AGTR1, AGXT, ALOX5, APOE, AQP4, ATP2B1, BDNF, CHD3, COL4A2, CRP, CSF2, CSF3, CYP2C19, CYP11B1, GSDME, DPP4, CELSR2, EPO, ESR1, F10, GCG, GCKR, GFAP, GLP1R, GNAQ,
GYS1, HIF1A, HMGB1, HSD11B2, ILF3, IMPA2, INPPL1, ITPK1, LAMC2, LEP, LIMK1, FADS1, MECP2, MPO, MT-TL1, MMUT, MYD88, MYH11, NFE2L2, SERPINE1, SERPINA5, PCNT, PLCG1, PLG, PON1,
PPARG, PTPRF, PTPRG, REN, RFC2, ATXN2, SCN5A, CXCL12, SELP, SHBG, SLC5A2, SLC5A4, SPINK2, TCF21, TGFBI, TLR4, TPP2, TTR, TULP2, VHL, VWF, CLIP2, ZAP70, SLC30A3, CMAHP,
PLPP3, ALDH1A2, ZPR1, SELENBP1, BAZ1B, COX7A2L, SNAP29, ADIPOQ, FADS2, GDF15, GTF2IRD1, MICAL2, PHF14, CERT1, SIGMAR1, PRG3, SLC19A2, FASTK, ABHD2, ADAMTS13, PMF1, SIK3, TSPAN15, TRIM29, TBL2,
ACAD9, GRHL1, PHF20L1, ASB3, POLK, ZC3HC1, SEMA5B, CCHCR1, TET2, RNF43, CDKAL1, CHDH, MAML3, ZCCHC8, CARMIL1, WDR12, SLC44A2, WDFY4, SUGP1, PAPPA2, SLC39A8, XYLT1, XYLT2, UBE2Z, FUNDC2,
EHMT1, CCDC102B, CCM2, SPSB4, NLRP3, FMNL2, CEACAM20, ARL6IP6, SLC7A13, NAGS, PCSK9, COPD, F11-AS1, TSPAN33, PKD1L3, MIR100HG, ZNF880, ZGLP1, C20orf181, LINC00624, TSPOAP1-AS1, PMF1-BGLAP, LIPC-AS1, LINC02828

Score below 0.1, mostly text-mined (1358):
ACTB, CAD, DBP, F3, FGB, LGALS3, LPL, NHS, PROC, SLC6A4, SPP1, ADD1, APOB, AVP, GABPA, NINJ2, PCYT1A, ACSM3, SGCA, VCAM1, SIRT1, RETN, APOA5, CERNA3, PARP1,
ADRB2, CEACAM5, CEACAM3, CEACAM7, CTNND1, DECR1, DLG4, ENO2, GDNF, IL17A, INSRR, NPPB, PSG2, REST, NGB, P2RY12, ABCA1, APC, BRCA1, CD14, CPB2, CSE1L, DSPP, F2R, FABP4,
G6PD, GH1, HMOX1, HSPA4, IL1A, ITGB2, PAEP, ABCB1, PLA2G2A, PTGS1, SELE, SLC8A1, THBD, TP53, CXCR4, CYP4F2, HSPB3, KL, BCAR1, PLA2G15, RCBTB1, ACSS2, ACCS, GOLGA6A, MIR126,
TMX2-CTNND1, ACHE, ACTA2, KLK3, AR, TSPO, CAV1, CD36, CDKN2A, CHM, CX3CR1, CYBB, CYP11B2, F11, FGFR1, HABP2, NRG1, HSPB1, HSPB2, ITGA2, MAG, NR3C2, TNFRSF11B, PIK3CB, PIK3CD,
PIK3CG, PLA2G1B, RBP4, STAT3, TEK, CLDN5, XRCC1, FGF23, PLA2G6, TP63, HPSE, SIRT3, TRPM4, ALOX15, ANXA1, C3, C3AR1, CD59, CDK5, CDKN2B, CETP, CHI3L1, COX8A, CYBA, CYP2C9,
DCX, DLD, FGG, MTOR, GAS6, GJA1, GNB3, GPR17, GRIN2B, GSK3B, HP, CXCL8, CXCL10, IRF4, KCNJ13, LCN2, LTA, CD200, OLR1, SERPINB2, PREP, MAPK3, RAC1, CCL11, SLC25A1,
SOD2, ABCC8, TAC1, TLR2, MANF, PROZ, NTN1, GAL3ST1, ABCB6, SLC35A1, WDHD1, SAMHD1, PTPN22, SETD2, GP6, TREM2, NLN, ACE2, CIMT, MIR146A, MIR221, CCR2, OCLN, CST12P, SERPINA3,
ADH1B, AHR, ABCD2, APEX1, APOC3, ARG1, ARRB2, BCL2, BMP7, VPS51, CASP6, ENTPD1, CHAT, CCR5, CNR1, CYP4A11, DAPK1, EFNA5, EGR1, F8, F13A1, FN1, GAP43, GP1BA, GRIA2,
GRIN1, GSTM1, HFE, HLA-DRB1, HTR2A, IFNG, IGFALS, IGFBP3, IL2, LAD1, RPSA, MAP3K5, MMP1, MT-CO2, NEFL, NOTCH1, NPY, NRGN, OPA1, PC, PDE4A, ENPP1, POLG, PON2, PTX3,
PVR, REG1A, TSPAN31, SLC2A1, SLC12A2, SMN1, SMN2, ADAM17, TBXAS1, TGM2, THBS1, TIMP2, TM7SF2, TNFRSF1A, TNNI3, TRPM2, UCHL1, ZMYM2, AOC3, TNFSF10, NR1I2, KLK4, HDAC6, SH2B2, TCFL5,
MMRN1, PADI4, IL37, SGSM3, PYCARD, NOX4, ANGPTL4, NANS, MARCHF1, RNF213, IKZF5, SLC52A2, DHX40, IL33, CD200R1, PWAR1, IS1, MIR149, MIR21, MIR223, MIR363, LOC102724560, MTCO2P12, A2M, ACR,
ADCYAP1, ADH1C, GRK2, APLNR, AKT1, APRT, BMAL1, ARSA, STS, ALDH7A1, BCKDHA, BSG, BTF3P11, C4B, CALCA, CALR, CAPN1, CASP1, CASP9, CASQ1, CD40, CD40LG, CD68, CHRM3, COL17A1,
CPB1, CLDN7, CSF1R, CTNNB1, CTSL, CYP1A1, CYP2J2, CYP3A5, CYP19A1, DEFB4A, DHCR24, NQO1, SEPTIN1, RCAN1, ELANE, ELAVL2, ENPEP, ERCC2, EZH2, F7, FABP2, FCN2, FES, FGF2, GCHFR,
MSTN, GDF10, GCLC, GPER1, GPT, GPX1, GPX3, GRN, GRM2, HBA1, HBA2, HPX, HSPA1A, TNC, IFNB1, IFNGR2, IGFBP7, IL4, IL4R, IL6R, IL9, CXCR2, IL12A, IL13, INS,
INPP5D, IRF5, ITGA4, ITGAM, KCNK2, LTA4H, LTC4S, MAOB, MAP6, MAS1, MBL2, MC4R, MFAP1, MMP10, MNAT1, MSR1, MT-CO1, MYH6, MYO5A, NDUFAB1, NFKB1, NOP2, NPR3, NT5E, NTF3,
NR4A2, ODC1, OGG1, P4HB, PAWR, PDGFRB, SERPINB6, PPARA, PPIA, MAPK1, MAP2K1, PRL, PROS1, PSD, PSMD4, PTH, PTPRC, PVALB, ABCD3, RELA, RENBP, RNASE3, RYR1, S100A9, SCN2A,
SFPQ, SGK1, SHH, SOAT1, SOX9, SRF, TRIM21, SYT1, TAL1, TBL1X, ZEB1, TCN2, TH, THY1, TIMP3, TMSB4X, TRAF6, TNFSF4, TYMS, UGCG, TRPV1, ST8SIA4, CSRP3, RGS5, APOL1,
CFLAR, HDAC3, CDK5R1, KALRN, F2RL3, CLDN1, LRRFIP1, MSC, GSTO1, EIF2AK3, PTGES, PRDX6, ARHGEF10, MFN2, RBM8A, CCS, SRA1, CEBPZ, GDF11, AKR1A1, CAP2, ATG7, NES, BTG3, RBPMS,
SACM1L, ATF6, TBC1D9, PANX1, TPSG1, POU2F3, POLDIP2, REM1, FLVCR1, UBQLN1, APH1A, CKLF, TNFRSF12A, GDE1, RTEL1, TREM1, LRRC8A, SPHK2, TIGAR, MRS2, NDRG2, CPAT1, PKNOX2, GORASP1, WNK1,
MAP9, PDGFD, SESN2, ORAI1, KRT90P, WNT3A, SYS1, CDCA5, AZIN2, MARCHF10, CENPV, KIF6, NPAS4, OR10A4, RGMB, GADL1, PWAR4, MALAT1, MIR107, MIR122, MIR132, MIR134, MIR155, MIR15A, MIR200B,
MIR210, MIR17HG, CDNF, MIR133B, MIR424, MIR503, DEFB4B, UPK3B, ACACA, ASIC1, ACOX1, ACVRL1, ADAM10, ADCY9, ADORA2A, ADRA2B, ADRB1, AGRP, AHSG, AIF1, ALCAM, AKR1B1, AMBP, AMH, ANG,
APOH, FAS, FASLG, AQP9, AREG, ARR3, SERPINC1, ATM, ATRX, KIF1A, AXL, AZGP1, BBS2, BCHE, BCL2A1, BGLAP, CEACAM1, BHMT, BID, C5, CA3, CA8, CACNA1A, CACNA1C, CALD1,
CALM1, CAPN2, CARS1, CASP8, CASR, CAT, SERPINA6, SERPINH1, MS4A1, CD28, CD34, CD38, CD47, CD74, CDC25A, CDC42, CDKN1B, CEBPB, CEBPD, CECR, CGA, CHRNA4, CKMT2, CLU, CCR6,
LTB4R, COL1A2, COL11A2, COMT, CP, CPOX, CRH, CRHBP, CRIP1, CRK, CRYAB, CRYGD, MAPK14, CSF3R, VCAN, CTAA1, CTLA4, CUX1, CXADR, CYP2C8, DCN, DEFB1, DIAPH2, DMD, DMRT1,
DNASE1, DNMT3B, DPYSL2, DRD1, DTNA, HBEGF, DVL1, DYRK1A, ECE1, EDA, S1PR1, EDN2, EDN3, EDNRB, EEF1A2, EGF, EGR2, MARK2, ENSA, EPHA4, EPHB2, EPHB4, ERCC5, ERN1, ESD,
F9, F12, FABP1, FANCC, FAP, FBN2, FCGR1A, FCN1, FGF1, FGFR4, FHL1, VEGFD, FOXJ1, FOXM1, FOXO3, FOLH1, FPR2, FXN, FSHMD1A, FUS, FUT1, GALNT2, GALNT3, GART, GATA3,
GATA4, GATM, GBE1, OPN1MW, GEM, GGCX, GGT1, GHR, GIP, GIPR, GJA4, GLO1, GOLGB1, GP9, GPR37, GPX4, GRIN2A, GRINA, CXCL3, GSN, GSR, GSTA1, GSTM2, GSTT1, GSTZ1,
GYPC, GZMB, H1-3, HCLS1, UBE2K, HLA-A, HLA-B, HLA-DPA1, HLA-DPB1, HLA-DRB3, HMOX2, HNRNPU, TLX2, HRH1, HRES1, HSPA1B, HSPA1L, HSPA2, HTC2, HTR1A, HTR1D, HTR2B, IAPP, IDE, IDS,
IDUA, IFNAR1, IFNAR2, IGSF1, IL1R1, IL2RB, IL6ST, CXCR1, IL11, IL12B, IL15, FOXK2, IDO1, IRF3, IRF6, ITGA5, ITGAL, ITPR2, JAK3, KCNJ11, KCNMA1, KIR3DL1, KLK1, KLKB1, KNG1,
KRT7, KTN1, LBP, LDHC, LGALS1, LGALS2, LGALS3BP, LGALS9, LIFR, LNPEP, LOX, LOXL1, LRP1, LRP4, LRP6, SMAD1, SMAD2, SMAD3, SMAD4, MAL, MAOA, MAP2, MAPT, MARS1, MAT1A,
MATN2, MBP, MCL1, CD46, SMCP, MDM2, MDM4, ME1, MEN1, MET, MFGE8, MAP3K11, MMP8, MMP14, MOG, MOS, MRC1, MTR, MT1A, MT1B, MT1E, MT1F, MT1G, MT1H, MT1JP,
MT1M, MT1L, MT1X, MT2A, MTNR1A, MTRR, MUC2, GADD45B, MYO6, NUBP1, NBN, NCAM1, NEDD9, NINJ1, GNE, NME1, NOTCH4, NPC1, SLC11A2, NRAS, NRDC, OMG, OSM, P2RX4, P2RX7,
PRDX1, PAK3, PAM, PDC, PDGFB, SERPINF1, PFKFB3, PFN1, PHB1, PIK3C2B, PIN1, PKM, PLAG1, SERPINF2, PLIN1, FXYD1, PLXNA2, PLXNB1, PMAIP1, POMC, PON3, PTPA, PRH1, PRH2, PRKAR1A,
PRNP, KLK6, PSEN1, PSMA6, PSMB7, PSMD9, PTEN, PTGER1, PTGER2, PTGER4, PTPRB, MOK, RAG1, RAP1A, RARRES2, RASA1, RASGRF2, OPN1LW, RFC1, TRIM27, RHO, RNASE2, ROCK1, ROS1, RPS6KB1,
RRAD, RTN1, RYR3, S100A1, S100A8, S100A10, S100A12, SARS1, SCD, SCT, CCL3, CCL4, CCL7, CCL19, CCL25, CX3CL1, SDC4, SELL, SELPLG, SELENOP, SETMAR, SRSF3, SHC1, SHMT1, SI,
SLC1A2, SLC4A1, SLC6A1, SLC6A11, SLC6A13, SLC8A2, SLC8A3, SLC12A3, SLC19A1, SLPI, SMARCA1, SMO, SMPD1, SMS, SUMO3, SUMO2, SOX10, SPG7, SREBF1, SSB, ST2, STAT1, STAT5A, STAT5B, STAT6,
STC1, SULT1E1, STIM1, STK11, MAP3K7, TAT, TBX1, TCF3, TRA, PRDX2, TEAD1, TMBIM6, TFPI, TGFBR1, TGFBR3, TIMP4, TLR5, TNFRSF1B, TNNT2, TNR, CRISP2, NR2C2, TRAF1, TRAF2, HSP90B2P,
TRPC1, TXN, TYRP1, UBE2V1, UCN, UMOD, UNG, UROD, USF1, VASP, VGF, VIM, BEST1, VSNL1, VTN, WAS, WNT3, WNT5A, GET1, XBP1, XPNPEP1, ZFP36, MZF1, ZBTB16, PRRC2A,
AIMP2, GHS, TFPI2, NR4A3, CUBN, AKAP1, MADCAM1, BRAP, KLF11, SEMA7A, KHSRP, RTCA, VAMP8, BECN1, TNFRSF25, MBTPS1, RNGTT, TNFSF14, TNFSF12, TNFRSF10A, NRP1, SYNGAP1, PROM1, PER2, MGAM,
SOCS3, SEMA5A, ARTN, ANGPTL1, AIFM1, CBFA2T2, SLC33A1, HACD1, NOG, ZFYVE9, COX5A, GRAP2, ABCG2, AIM2, HOMER2, HOMER1, ROCK2, MAPK8IP1, ADAMTS2, ADAMTS1, TBPL1, NPEPPS, CXCL14, CCL4L2, CLOCK,
CARTPT, ABCG1, CELSR1, IQCB1, NOS1AP, SEMA3E, RAPGEF5, KEAP1, FGF19, NR1I3, MAMLD1, DNM1L, NR1H3, NAMPT, FARP1, TRIM13, CDK2AP2, RAMP2, RAMP1, FSTL3, APBB3, KLF2, CITED2, SEMA3A, TUBA1B,
IRF9, NOD1, SPAG11B, RAPGEF3, RBM14, EMG1, CAP1, SEMA4D, CHERP, SORBS1, TXNRD2, AHSA1, PAICS, PDLIM5, TXNIP, POSTN, YME1L1, PPARGC1A, LYVE1, BRD8, SUB1, SPIN1, PRSS21, STIP1, COPS5,
TPPP, ADAMTS5, NUP42, RPP14, PSIP1, PDCD10, USP18, MGLL, NTNG1, CARD8, SIRT2, PDCD11, MYH15, FAIM2, KIF1B, CYFIP1, MLC1, DMXL2, MAN2B2, SIRT5, TARDBP, TRS-AGA2-3, NPTXR, BRD4, TNFRSF13B,
NNT, PSD4, DDAH2, DDAH1, SMUG1, AMACR, BACE1, SNHG1, SH3BP4, GCA, SPDEF, RNF19A, KANK2, CHMP2B, TSKU, SS18L1, LRIT1, SERGEF, SLC17A5, NPTN, SIGLEC7, ANKRD1, CACYBP, INTU, AGO2,
IL17B, SERP1, CRCP, HPGDS, ANGPTL3, RABGEF1, HTRA2, LAMTOR2, MRPL18, RMC1, PSAT1, SLC40A1, NT5C, DUOX2, IL20, IL22, NEUROG3, AK3, F11R, TRAT1, MRPL4, SH3GLB1, EGFL7, MZB1, CLEC1B,
TLR7, UBR5, ANGPT4, DCDC2, SCLY, SIRT6, IL23A, LSR, ATP6V1H, SF3B6, CMPK1, BCL11A, FXYD5, DUOX1, TERF2IP, XRN1, TOLLIP, KRT20, EPB41L4B, DLL4, UGT1A1, CROT, TMED9, TRPM7, TTC19,
MKS1, SARS2, TUG1, MOCOS, RHOT1, RNLS, DRAM1, IMPACT, STAP2, CHD7, NSUN5, CCDC88A, SELENOS, HDAC8, ZC4H2, NKRF, MYDGF, ALG1, PCDHGA3, LTB4R2, ANKS1B, SPIRE1, MEPE, FAM20C, ACKR3,
RTN4, PELI1, JPH3, SLC12A5, ALPK3, SH3RF1, CHD8, GBA3, MARK4, HAMP, CXCL16, NLRC4, SCAF1, IL21, HPSE2, IGAN1, NEUROG2, LRRC4, MOAP1, TINAGL1, ROBO3, PALS1, IL25, AGXT2, NBEAL1,
RTN4R, MARCKSL1, MMEL1, NOX5, TIPE2, MYH14, SHCBP1, AGBL2, RABEP2, MINDY3, ZC3H12A, ARMC9, RAB11FIP1, COASY, PDCD1LG2, MPIG6B, COL18A1, INTS5, TUBB1, RNF146, TSPAN10, PPP1R1B, SLA2, MAML2, SPIRE2,
SPZ1, ATP5MK, ZNF566, SNHG12, ABCC11, DCLK3, TSLP, KCNK17, RHOT2, LRSAM1, CREB3L1, TRIM47, NLRP12, TIMD4, GGTLC1, INTS4, MTG1, SPECC1, MUC16, TP53INP1, TMEM54, LRRC3B, HSPA12B, LRG1, ANTXR2,
GSTO2, CEP20, TSACC, RBM45, DEFB104A, TRIM69, TRPM6, CACUL1, TTC7B, IL34, UNC45B, WIPF2, APCDD1, LYPD4, TICAM1, C1orf52, HJV, PDIK1L, KCTD7, PTCRA, MLKL, MCEMP1, TET3, HTR3D, PRSS55,
MSRB3, CALHM1, HSPA12A, TAS2R50, HECTD4, BTBD8, STPG4, PPP1R42, CELIAC2, SERPINA9, RAB7B, MCIDAS, IRF2BP2, ASPG, SLC26A5, ENHO, THEMIS, RTL1, CCL4L1, SMIM10L2A, CRIP3, MIR103A1, MIR124-1, MIR125A, MIR130A,
MIR140, MIR141, MIR143, MIR145, MIR17, MIR181C, MIR195, MIR200A, MIR206, MIR211, MIR24-1, MIR29B1, MIR29B2, MIR34A, MIR93, MIR98, TNFSF12-TNFSF13, ZFAS1, MIR371A, DEFB104B, MIR451A, MIR410, MIR146B, MIR494, MIR181D,
MIR499A, MT1IP, SMIM10L2B, CXADRP1, SPAG11A, SFTPA1, GGTLC5P, SCARNA6, MIR574, MIR638, GGTLC3, GGT2P, OPN1MW2, GGTLC4P, MIR374B, MIR874, SOD2-OT1, ENDO1, MIR1247, FAS-AS1, MTRNR2L8, APELA, RBM14-RBM4, PTCSC3, PGR-AS1,
OPN1MW3, EMSLR, LOC102724197, CREST2, RN7SL263P, LOC110806262, STIN2-VNTR, H3P8

Disease: Cerebrovascular accident
UMLS: C0038454
